# NtrC-2 iModulon

Organism: Escherichia coli K-12 MG1655
Source: iModulonDB, dataset precise1k
Method: independent component analysis of an RNA expression compendium
Expression variance explained: 0.32%

Member genes:
- glnK (b0450): nitrogen regulator GlnK [Transcription]
- amtB (b0451): ammonia/ammonium transporter [Inorganic ion transport and metabolism]
- bhsA (b1112): DUF1471 domain-containing multiple stress resistance outer membrane protein BhsA [Cell wall/membrane/envelope biogenesis]
- ddpX (b1488): D-alanyl-D-alanine dipeptidase [Cell wall/membrane/envelope biogenesis]
- yedL (b1932): putative acetyltransferase YedL [Transcription]
- nac (b1988): DNA-binding transcriptional dual regulator Nac [Transcription]
- yhdW (b3268): putative ABC transporter periplasmic binding protein YhdW
- ntrC (b3868): DNA-binding transcriptional dual regulator NtrC [Signal transduction mechanisms]
- glnL (b3869): sensory histidine kinase NtrB [Nucleotide transport and metabolism]
- glnA (b3870): glutamine synthetase [Nucleotide transport and metabolism]

Regulator: NtrC and RpoN
Function: Nitrogen assimilation, ammonium transport
Category: Uncharacterized
Overlap with the known regulon: precision 80%, recall 16%
